Organism: Mus musculus
Source: miEAA, miRWalk GO mature

microRNAs (1):
- mmu-miR-34b-5p

microRNA set: GO0006564 l serine biosynthetic process
